glutamate-gated calcium ion channel activity
Drosophila melanogaster, Gene Ontology annotations

Enables the transmembrane transfer of a calcium ion by a channel that opens when glutamate has been bound by the channel complex or one of its constituent parts.

Identifier: GO:0022849
Parent terms: is a glutamate-gated receptor activity; is a ligand-gated calcium channel activity
Aspect: molecular function
Evidence codes: IDA direct assay; IMP mutant phenotype

Genes annotated directly (6):
- GluRIIA (Glutamate receptor IIA): enables, IDA PMID:25918369
- GluRIIB (Glutamate receptor IIB): enables, IDA PMID:25918369
- GluRIIC (Glutamate receptor IIC): enables, IDA PMID:25918369
- GluRIID (Glutamate receptor IID): enables, IDA PMID:25918369
- GluRIIE (Glutamate receptor IIE): enables, IDA PMID:25918369
- KaiR1D (Kainate-type ionotropic glutamate receptor subunit 1D): enables, IMP PMID:28658618
